Set: Severe intellectual disability-short stature-behavioral abnormalities-facial dysmorphism syndrome ORPHA:391307
Species: Homo sapiens
Database: Enrichr library Orphanet Augmented 2021
Set type: genes associated with a disease
Resource: http://www.orphadata.org/

Genes (101):
- ADSL (adenylosuccinate lyase)
- ALKBH1 (alkB homolog 1, histone H2A dioxygenase)
- ANAPC10 (anaphase promoting complex subunit 10)
- ASTE1 (asteroid structure-specific endonuclease 1)
- C3orf38 (chromosome 3 open reading frame 38)
- C8orf76 (chromosome 8 open reading frame 76)
- CCDC77 (coiled-coil domain containing 77)
- CDC123 (cell division cycle 123)
- CDKAL1 (CDKAL1 threonylcarbamoyladenosine tRNA methylthiotransferase)
- CENPL (centromere protein L)
- CEP76 (centrosomal protein 76)
- CLP1 (cleavage factor polyribonucleotide kinase subunit 1)
- CNOT10 (CCR4-NOT transcription complex subunit 10)
- CNOT9 (CCR4-NOT transcription complex subunit 9)
- CSKMT (citrate synthase lysine methyltransferase)
- CSTF1 (cleavage stimulation factor subunit 1)
- CWF19L1 (CWF19 like cell cycle control factor 1)
- DBF4 (DBF4-CDC7 kinase regulatory subunit)
- DBR1 (debranching RNA lariats 1)
- DCLRE1C (DNA cross-link repair 1C)
- DDX20 (DEAD-box helicase 20)
- ELP3 (elongator acetyltransferase complex subunit 3)
- EXOSC1 (exosome component 1)
- EXOSC3 (exosome component 3)
- EXOSC9 (exosome component 9)
- FDXACB1 (ferredoxin-fold anticodon binding domain containing 1)
- FSAF1 (40S small subunit processome assembly factor 1)
- GNL3L (G protein nucleolar 3 like)
- GTF2E1 (general transcription factor IIE subunit 1)
- GTPBP8 (GTP binding protein 8)
- H2AC11 (H2A clustered histone 11)
- H2AC12 (H2A clustered histone 12)
- H2AC17 (H2A clustered histone 17)
- H2AC7 (H2A clustered histone 7)
- H2BC11 (H2B clustered histone 11)
- H2BC15 (H2B clustered histone 15)
- H4C3 (H4 clustered histone 3)
- HARBI1 (harbinger transposase derived 1)
- HAUS8 (HAUS augmin like complex subunit 8)
- INTS9 (integrator complex subunit 9)
- ISY1 (ISY1 spliceosome associated protein)
- KANSL2 (KAT8 regulatory NSL complex subunit 2)
- KATNA1 (katanin catalytic subunit A1)
- LRR1 (leucine rich repeat protein 1)
- LSM6 (LSM6 homolog, U6 small nuclear RNA and mRNA degradation associated)
- MAK16 (MAK16 homolog)
- MED6 (mediator complex subunit 6)
- METTL2A (methyltransferase 2A, tRNA N3-cytidine)
- MRM3 (mitochondrial rRNA methyltransferase 3)
- MRPL44 (mitochondrial ribosomal protein L44)
- MRPS18C (mitochondrial ribosomal protein S18C)
- MTFMT (mitochondrial methionyl-tRNA formyltransferase)
- NGDN (neuroguidin)
- NIP7 (nucleolar pre-rRNA processing protein NIP7)
- NSMCE2 (NSE2 SUMO ligase component of SMC5/6 complex)
- NSUN3 (NOP2/Sun RNA methyltransferase 3)
- NUP35 (nucleoporin 35)
- NUP37 (nucleoporin 37)
- NUP88 (nucleoporin 88)
- PINX1 (PIN2 (TERF1) interacting telomerase inhibitor 1)
- PMS2P1 (PMS1 homolog 2, mismatch repair system component pseudogene 1)
- POLR1B (RNA polymerase I subunit B)
- POLR1C (RNA polymerase I and III subunit C)
- POLR1H (RNA polymerase I subunit H)
- PRIM2 (DNA primase subunit 2)
- PRPF4 (pre-mRNA splicing tri-snRNP complex factor PRPF4)
- QTRT2 (queuine tRNA-ribosyltransferase accessory subunit 2)
- RAD51B (RAD51 paralog B)
- RBBP5 (RB binding protein 5, histone lysine methyltransferase complex subunit)
- RBM15 (RNA binding motif protein 15)
- RNF34 (ring finger protein 34)
- RPP30 (ribonuclease P/MRP subunit p30)
- RPP38 (ribonuclease P/MRP subunit p38)
- SF3A3 (splicing factor 3a subunit 3)
- SHQ1 (SHQ1, H/ACA ribonucleoprotein assembly factor)
- SNRNP40 (small nuclear ribonucleoprotein U5 subunit 40)
- SPRTN (SprT-like N-terminal domain)
- SRBD1 (S1 RNA binding domain 1)
- TAF1A (TATA-box binding protein associated factor, RNA polymerase I subunit A)
- TBCCD1 (TBCC domain containing 1)
- TDP1 (tyrosyl-DNA phosphodiesterase 1)
- TEFM (transcription elongation factor, mitochondrial)
- TFB1M (transcription factor B1, mitochondrial)
- TGS1 (trimethylguanosine synthase 1)
- THAP1 (THAP domain containing 1)
- THG1L (tRNA-histidine guanylyltransferase 1 like)
- TIPIN (TIMELESS interacting protein)
- TMEM107 (transmembrane protein 107)
- TOE1 (target of EGR1, exonuclease)
- TTI2 (TELO2 interacting protein 2)
- UMPS (uridine monophosphate synthetase)
- UTP6 (UTP6 small subunit processome component)
- VRK1 (VRK serine/threonine kinase 1)
- YARS2 (tyrosyl-tRNA synthetase 2)
- ZBTB3 (zinc finger and BTB domain containing 3)
- ZC3HC1 (zinc finger C3HC-type containing 1)
- ZCCHC4 (zinc finger CCHC-type containing 4)
- ZNF143 (zinc finger protein 143)
- ZNF557 (zinc finger protein 557)
- ZNF669 (zinc finger protein 669)
- ZNF79 (zinc finger protein 79)
